LINC01674
Homo sapiens, Enrichr library lncHUB lncRNA Co-Expression

Set type: genes whose expression correlates most with the named gene across public RNA-seq samples
Resource: https://amp.pharm.mssm.edu/lnchub/

Genes (100):
AFF3, AGR2, AGR3, AR, ATOSA, AZGP1, BMI1, BMPR1B, BTRC, C1orf21, C5AR2, CCDC125, CCDC126, CERS6, CLEC3A, COG2, COG7, COMMD3-BMI1, CREB3L4, CRNKL1, CT62, CYP4X1, DEGS2, DENND1B, DHX29,
DNAJC1, DYNC1I2, ELOVL5, ELP2, ENPP5, ESR1, EVL, FAM120AOS, FAM241A, FOXA1, GALNT6, GASK1B, GATA3, GFRA1, GGPS1, HAT1, IL6ST, INSYN2A, IRX2-DT, IRX5, ITPRID2, KCTD3, KIAA0040, LMX1B, MACIR,
MAGED2, MLPH, MRPS30, MRTFB, NAT1, NBPF4, NBPF6, NEK10, NVL, OR4K15, PANK3, PCM1, PHOSPHO2, PIP, PKIB, POTEB, POTEB2, POTEB3, POTEC, POTED, PRLR, RAB30, RABEP1, RALGPS2, RASEF,
REPS2, RUNDC1, SCUBE2, SH3BGRL, SIDT1, SLC2A10, SLC35D4, SLC39A6, SLC39A9, SMIM14, SPOPL, SRARP, SUCO, SYT9, TBC1D9, TC2N, TLE3, TMEM25, TPRG1, TRPS1, TSPAN13, TTC6, XBP1, ZBTB41, ZNF552
